Disease: stomatitis
Species: Rattus norvegicus
Database: Rat Genome Database disease ontology annotations
Description: A mouth disease that is characterized by inflammation of the mouth and lips.
Identifier: DOID:9637
Synonyms: Oral Mucositides; Oral Mucositis; Oromucositides; Oromucositis; Stomatitides
Parent terms: is a mouth disease; is a lip disease
Child terms with annotated genes: Stevens-Johnson syndrome (44); Vesicular Stomatitis (3); aphthous stomatitis (15)
Evidence codes: IEP expression pattern; ISO sequence orthology

Genes annotated directly (6):
- Csf3 (colony stimulating factor 3): ISO from CTD PMID:12085204
- Nbn (nibrin): ISO from CTD PMID:24594932
- Cat (catalase): IEP PMID:10569634
- Amn (amnion associated transmembrane protein): ISO from ClinVar
- Xrcc1 (X-ray repair cross complementing 1): ISO from CTD PMID:24594932
- Cyb5a (cytochrome b5 type A): ISO PMID:10406239

Further genes annotated to more specific terms (61):
- Mir18a (microRNA 18a)
- Lbp (lipopolysaccharide binding protein)
- Pml (PML nuclear body scaffold)
- Parp1 (poly (ADP-ribose) polymerase 1)
- Mefv (MEFV innate immunity regulator, pyrin)
- Mthfr (methylenetetrahydrofolate reductase)
- Rb1 (RB transcriptional corepressor 1)
- Vps13b (vacuolar protein sorting 13 homolog B)
- Psmc5 (proteasome 26S subunit, ATPase 5)
- Vcp (valosin-containing protein)
- Derl1 (derlin 1)
- Elmo1 (engulfment and cell motility 1)
- RT1-Bb (RT1 class II, locus Bb)
- Tgfb1 (transforming growth factor, beta 1)
- Fas (Fas cell surface death receptor)
- Stat2 (signal transducer and activator of transcription 2)
- Apcs (amyloid P component, serum)
- Orm1 (orosomucoid 1)
- Nucb1 (nucleobindin 1)
- Fbxo6 (F-box protein 6)
- Cav1 (caveolin 1)
- Lep (leptin)
- Ehmt2 (euchromatic histone lysine methyltransferase 2)
- Cops5 (COP9 signalosome subunit 5)
- Ep300 (EP300 lysine acetyltransferase)
- Ripk3 (receptor-interacting serine-threonine kinase 3)
- Kmt2a (lysine methyltransferase 2A)
- Cul4a (cullin 4A)
- C1qc (complement C1q C chain)
- Tbx21 (T-box transcription factor 21)
- Crp (C-reactive protein)
- RT1-CE13 (RT1 class I, locus CE13)
- C1qa (complement C1q A chain)
- Pros1 (protein S)
- Lrg1 (leucine-rich alpha-2-glycoprotein 1)
- Celf2 (CUGBP, Elav-like family member 2)
- Cul1 (cullin 1)
- Edn1 (endothelin 1)
- Ptgis (prostaglandin I2 synthase)
- RT1-CE16 (RT1 class I, locus CE16)
- Ptger3 (prostaglandin E receptor 3)
- Il12rb1 (interleukin 12 receptor subunit beta 1)
- Ikbkg (inhibitor of nuclear factor kappa B kinase regulatory subunit gamma)
- Mif (macrophage migration inhibitory factor)
- Hspd1 (heat shock protein family D (Hsp60) member 1)
- Nedd4 (NEDD4 E3 ubiquitin protein ligase)
- Alb (albumin)
- Tnf (tumor necrosis factor)
- Stat4 (signal transducer and activator of transcription 4)
- Ctnnb1 (catenin beta 1)
- Nos2 (nitric oxide synthase 2)
- Nfkbiz (NFKB inhibitor zeta)
- Ifng (interferon gamma)
- Vwf (von Willebrand factor)
- Gstm1 (glutathione S-transferase mu 1)
- Hfe (homeostatic iron regulator)
- Cfhr1 (complement factor H-related 1)
- Il10 (interleukin 10)
- Clu (clusterin)
- Rbx1 (ring-box 1)
- Cfp (complement factor properdin)
